pseudopodium (GO:0031143)
Caenorhabditis elegans, WormEnrichr library GO Cellular Component GeneRIF Predicted zscore

Set type: genes predicted for the term from their co-expression with genes already linked to it

Genes (200):
ten-1, R09E10.5, apl-1, gei-8, F33G12.6, sam-10, smp-1, cbp-1, clc-8, rpm-1, sma-1, apa-2, unc-5, unc-73, ttyh-1, rho-1, ajm-1, ncam-1, ttx-1, syg-1, D2005.6, gck-4, lin-17, noah-1, unc-53,
R03H10.2, ephx-1, ptp-1, spc-1, mig-10, daf-19, hsp-3, hmr-1, osg-1, F25F8.1, slo-1, F10G8.8, cnt-2, scd-1, sup-37, gei-4, B0198.3, grdn-1, sdn-1, egl-27, coh-1, agr-1, kal-1, atf-2, tol-1,
mab-20, jac-1, unc-33, rig-1, syd-2, alg-1, ptrn-1, egl-30, ptp-3, lrk-1, ldb-1, W03G11.4, mel-11, ftt-2, col-76, dgn-1, igcm-1, rsf-1, zag-1, mig-15, chd-3, ncx-3, shn-1, nlr-1, unc-44,
lam-1, toca-1, jmjd-3.1, magi-1, let-526, Y64G10A.7, rga-9, plx-2, nab-1, frm-5.1, ceh-20, vab-1, rga-2, sup-26, klc-2, afd-1, miz-1, ddr-2, lam-2, myrf-2, ebax-1, cdh-4, gap-2, igcm-3, fmi-1,
dlg-1, noah-2, K09F5.6, sec-16A.2, cdh-1, dex-1, clec-78, cdh-3, zfp-1, F43B10.1, tsp-17, ptr-25, sma-9, chd-7, dpy-22, F11D5.1, C11E4.6, cam-1, ttbk-7, lrch-1, din-1, dpy-21, zfh-2, ZK287.1, F53B3.5,
fln-2, madd-2, syd-9, T19C4.1, bam-2, aat-3, max-1, zoo-1, vab-3, lgl-1, pha-4, attf-4, Y39G10AR.11, lin-59, sax-7, set-19, ced-11, syg-2, ifa-3, dpy-27, col-121, crb-1, elks-1, atgp-1, blmp-1,
atf-6, F07C6.4, unc-83, unc-70, mig-38, egl-46, dyf-7, dys-1, sup-12, sor-1, sax-3, F52G3.1, gldi-9, tag-278, rrc-1, F14B4.1, hum-4, vav-1, csk-1, dip-2, epi-1, dep-1, rgl-1, F47G4.4, lrp-2,
cdh-9, hbl-1, W01C8.5, tln-1, set-16, pkn-1, hlb-1, plx-1, mtm-5, F46H5.4, Y75B8A.6, gpb-1, cdh-5, fmil-1, mig-6, C06B8.7, gogo-1, src-1, snf-1, hmp-1, dpy-17, cutl-28, lron-11, ddr-1, chts-1
